Organism: Rattus norvegicus
Source: Rat Genome Database disease ontology annotations
Evidence codes: ISO sequence orthology; ISS sequence or structural similarity

Genes annotated directly (1):
- Lig4: ISO from CTD; ISO from OMIM; ISO from ClinVar PMID:11779494; 4 more

Disease: DNA ligase IV deficiency
A combined T cell and B cell immunodeficiency that has material basis in a mutation in the LIG4 gene, a DNA ligase, encoding a protein essential for V(D)J recombination and DNA double-strand break (DSB) repair through nonhomologous end joining (NHEJ). Patients present with immunodeficiency and developmental and growth delay.
Identifier: DOID:0060021
Synonyms: DNA Ligase IV Syndrome; LIG4-related disorder; LIG4-related disorders; LIG4 Syndrome
Parent terms: is a autosomal recessive disease; is a combined T cell and B cell immunodeficiency; is a Growth Disorders; is a Craniofacial Abnormalities
